Organism: Homo sapiens
Source: miEAA, miRPathDB GO Biological process mature

microRNAs (3):
hsa-miR-149-5p, hsa-miR-221-3p, hsa-miR-30a-3p

microRNA set: regulation of metaphase plate congression
